Organism: Drosophila melanogaster
Source: Gene Ontology annotations
Aspect: cellular component
Evidence codes: ISS sequence or structural similarity; NAS non-traceable author statement

Genes annotated directly (5):
- CG32026 (uncharacterized protein): part of, ISS
- CG3483 (uncharacterized protein): part of, ISS
- Idh3a: part of, NAS PMID:28104670; ISS
- Idh3b: part of, NAS PMID:28104670; ISS
- Idh3g: part of, NAS PMID:28104670; ISS

GO term: isocitrate dehydrogenase complex (NAD+)
Complex that possesses isocitrate dehydrogenase (NAD+) activity.
Identifier: GO:0045242
Parent terms: is a tricarboxylic acid cycle heteromeric enzyme complex; is a oxidoreductase complex
